Organism: Homo sapiens
Source: Harmonizome dataset GeneRIF Biological Term Annotations
Set type: biological term
Association: gene-biological term associations from literature-supported statements describing functions of genes
Measurement: association by literature curation

Genes (94):
ABCB1 AGPAT3 APOA1 APOA5 APOE APP ATP6V0E1 ATP6V1E1 BMI1 CA6 CAMK2B CASP8 CFTR CHD1 CLDN1 CLEC4M CNGB3 CNOT1 CNOT2 CNOT3 CR1 CTTNBP2 CYGB CYP2D6 CYP3A4
DDX39B DEFB103B EMILIN1 ESR1 ETS1 FADD FBN1 FCGR2A FKBP3 FKBP8 FPR2 FSCN1 GABRA1 GABRA2 GABRA3 GABRA5 GABRB2 GABRG2 GAS6 HECTD1 HLA-DRA IAPP ICAM1 IFIH1 KCNH2
KCNQ2 KCNQ3 KRTAP8-1 LGI1 LIPC LMF1 LPL MMP3 MUC4 MYC MYO10 NHEJ1 NOTCH1 NUP107 NUP133 OLR1 PEX19 PKD2 POU5F1 PPARA PRIM2 PSEN1 PSENEN PTBP1 PTGS2
PTRH1 RBPJ RDH5 SERPINE1 SLC6A4 SNCA SOX2 TFAM TGFBI TLN1 TLR3 TMEM243 TRPC1 TTN USP15 VASP VEGFA XPC XRCC4

Gene set: arrangement
